Organism: Schizosaccharomyces pombe
Source: Gene Ontology annotations
Aspect: molecular function
Evidence codes: IBA biological aspect of ancestor; IEA electronic annotation; IMP mutant phenotype; ISS sequence or structural similarity

Genes annotated directly (1):
- hem1: enables, IMP PMID:25733668; IEA; ISS; IBA

GO term: 5-aminolevulinate synthase activity
Catalysis of the reaction: glycine + H+ + succinyl-CoA = 5-aminolevulinate + CO2 + CoA.
Identifier: GO:0003870
Parent terms: is a N-succinyltransferase activity
